Organism: Homo sapiens
Source: Enrichr library Enrichr Users Contributed Lists 2020
Set type: gene lists contributed by users
Resource: https://maayanlab.cloud/Enrichr

Genes (447):
ABL2, ACACA, ACAD8, ACO1, ACSL3, ACSL6, ACTB, ACTG1, ACTG2, ACVR1B, ACVR2A, ADAM10, ADCY1, AFF4, AHCTF1, AHNAK, AHR, AKAP9, AKT1, ALK, ANK3, APAF1, APC, AQR, ARAP3,
ARFGAP1, ARFGAP3, ARFGEF1, ARFGEF2, ARHGAP26, ARHGAP29, ARHGAP35, ARHGEF2, ARHGEF6, ARID1A, ARID1B, ARID2, ARID4A, ARID4B, ARID5B, ASH1L, ASPM, ASXL1, ATF1, ATIC, ATM, ATP6AP2, ATR, ATRX, AXIN1,
AXIN2, B2M, BAP1, BAZ2B, BCL11A, BCLAF1, BCOR, BLM, BMPR2, BNC2, BPTF, BRAF, BRCA1, BRCA2, BRWD1, CAD, CAPN7, CARM1, CASP1, CASP8, CAST, CAT, CBFB, CCAR1, CCND1,
CCT5, CDC27, CDC73, CDH1, CDK12, CDK4, CDKN1A, CDKN1B, CDKN2A, CEBPA, CEP290, CHD1L, CHD3, CHD4, CHD6, CHD8, CHD9, CHEK2, CIC, CIITA, CLASP2, CLCC1, CLOCK, CLSPN, CLTC,
CNOT1, CNOT3, CNOT4, CNTNAP1, COL1A1, COPS2, CREBBP, CRNKL1, CRTC3, CSDE1, CSNK1G3, CSNK2A1, CSNK2A3, CTCF, CTNNB1, CTNND1, CTTN, CUL1, CUL2, CUL3, CUX1, CYLD, CYTH4, DDX3X, DDX5,
DEPDC1B, DHX15, DHX35, DHX9, DICER1, DIS3, DLG1, DNMT3A, EEF1A1, EEF1A1P5, EEF1B2, EFTUD2, EGFR, EIF1AX, EIF1AY, EIF2AK3, EIF4A2, EIF4G1, EIF4G3, ELF1, ELF3, ELF4, EP300, EPC1, EPHA1,
EPHA2, EPHA4, EPHB2, ERBB2, ERBB3, ERCC2, EZH2, F8, FAF1, FANCI, FAS, FAT1, FAT2, FBXO11, FBXW7, FGFR1, FGFR2, FGFR3, FIP1L1, FKBP5, FLT3, FMR1, FN1, FOXA1, FOXA2,
FOXP1, FRG1, FUBP1, FUS, FXR1, G3BP1, G3BP2, GATA3, GNA11, GNAI1, GNAS, GNG2, GOLGA5, GPS2, GPSM2, HCFC1, HDAC3, HDAC9, HGF, HLF, HNF1A, HRAS, HSP90AA1, HSP90AA4P, HSP90AB1,
HSP90AB3P, HSPA8, IDH1, IDH2, ING1, INPP4A, INPPL1, IREB2, IRF2, IRF6, IRF7, IRS2, ITGA9, ITSN1, JMY, KALRN, KAT6B, KDM5C, KDM6A, KDR, KEAP1, KIT, KLF4, KLF6, KRAS,
LAMA2, LCP1, LDHA, LIMA1, LNPEP, LRP6, LRPPRC, MACF1, MAGI2, MAP2K1, MAP2K4, MAP3K1, MAP3K11, MAP3K4, MAP4K1, MAP4K3, MAT2A, MAX, MCM3, MCM8, MECOM, MED12, MED17, MED23, MED24,
MEF2C, MEN1, MET, MFNG, MGA, MGMT, MLH1, MLH3, MMP2, MNDA, MSR1, MTOR, MUC20, MYB, MYCN, MYD88, MYH10, MYH11, MYH14, MYH9, NAP1L1, NCF2, NCK1, NCKAP1, NCOR1,
NCOR2, NDRG1, NEDD4L, NF1, NF2, NFATC4, NFE2L2, NKX3-1, NOTCH1, NOTCH2, NPM1, NR2F2, NR4A2, NRAS, NSD1, NTN4, NTRK2, NUP107, NUP93, NUP98, PABPC1, PABPC3, PAX5, PBRM1, PCBP1,
PCDH18, PCSK5, PCSK6, PER1, PGR, PHF6, PIK3C2B, PIK3CA, PIK3CB, PIK3R1, PIK3R3, PIP5K1A, PLCB1, PLCG1, PLXNA1, PLXNB2, POLR2B, POM121, POM121B, POM121C, PPM1D, PPP2R1A, PPP2R5A, PPP2R5C, PPP6C,
PRKAR1A, PRKCZ, PRPF8, PRRX1, PSIP1, PSMA6, PSMD11, PSME3, PTCH1, PTEN, PTGS1, PTPN11, PTPRF, PTPRU, PYHIN1, RAC1, RAD21, RAD23B, RASA1, RASA2, RASGRP1, RB1, RBBP7, RBM10, RBM5,
RFC4, RGS3, RHEB, RHOA, RHOT1, ROBO2, RPGR, RPL22, RPL5, RTN4, RUNX1, SCAI, SEC24D, SEC31A, SETD2, SETDB1, SF3A3, SF3B1, SFPQ, SH2B3, SHMT1, SIN3A, SMAD2, SMAD4, SMARCA1,
SMARCA4, SMARCB1, SMC1A, SMO, SMURF2, SOS1, SOS2, SOX17, SOX9, SPOP, SPRR3, SPTAN1, SRGAP1, SRGAP3, STAG1, STAG2, STARD13, STIP1, STK11, STK4, SUZ12, SVEP1, SYK, SYNCRIP, TAF1,
TAF1L, TAOK1, TAOK2, TBL1XR1, TBX3, TCF12, TCF4, TCF7L2, TET2, TFDP1, TFDP2, TFDP3, TGFBR2, THRAP3, TJP1, TJP2, TNPO1, TNPO2, TOM1, TP53, TP53BP1, TRERF1, TRIO, TRIP10, TSC1,
TXNIP, U2AF1, UPF3B, VHL, VIM, WASF3, WIPF1, WNK1, WNT5A, WT1, XPO1, XRN1, YBX1, ZC3H11A, ZC3H11B, ZFHX3, ZFP36L1, ZFP36L2, ZMYM2, ZNF292, ZNF638, ZNF750

Gene set: Mutational cancer driver genes (TCGA- IntoGen)
